Set: Ichthyosis linearis circumflexa
Species: Homo sapiens
Database: Enrichr library Rare Diseases GeneRIF Gene Lists
Set type: genes associated with a disease
Resource: https://www.ncbi.nlm.nih.gov/gene/about-generif

Genes (16):
- CDSN (corneodesmosin)
- CTSG (cathepsin G)
- DCD (dermcidin)
- DEFB1 (defensin beta 1)
- DSC1 (desmocollin 1)
- DSG1 (desmoglein 1)
- ELANE (elastase, neutrophil expressed)
- FLG (filaggrin)
- IL17A (interleukin 17A)
- IL23A (interleukin 23 subunit alpha)
- KLK5 (kallikrein related peptidase 5)
- KLK7 (kallikrein related peptidase 7)
- SPINK5 (serine peptidase inhibitor Kazal type 5)
- SPINK9 (serine peptidase inhibitor Kazal type 9)
- TGM1 (transglutaminase 1)
- TGM3 (transglutaminase 3)
